Organism: Homo sapiens
Source: Harmonizome dataset DrugBank Drug Targets
Set type: drug
Association: protein-drug associations by manual literature curation
Measurement: association by literature curation

Genes (11):
- ADAM28 (ADAM metallopeptidase domain 28)
- AMY1A (amylase alpha 1A)
- AMY2A (amylase alpha 2A)
- AMY2B (amylase alpha 2B)
- ANG (angiogenin)
- CCL8 (C-C motif chemokine ligand 8)
- HCRT (hypocretin neuropeptide precursor)
- IGLC1 (immunoglobulin lambda constant 1)
- KRTAP5-2 (keratin associated protein 5-2)
- TFF2 (trefoil factor 2)
- VEGFA (vascular endothelial growth factor A)

Gene set: Pyroglutamic Acid
Link: http://www.drugbank.ca/drugs/DB03088
